Organism: Danio rerio
Source: Gene Ontology annotations
Aspect: biological process
Evidence codes: IMP mutant phenotype

Genes annotated directly (1):
- ybx1 (Y box binding protein 1): acts upstream of or within, IMP PMID:24040511

Further genes annotated to more specific terms (42):
- ddx39aa (DExD-box helicase 39Aa)
- ddx39b (DExD-box helicase 39B)
- eif4ea (eukaryotic translation initiation factor 4ea)
- eny2 (ENY2 transcription and export complex 2 subunit)
- fxr1 (FMR1 autosomal homolog 1)
- gle1 (GLE1 RNA export mediator)
- irag2 (inositol 1,4,5-triphosphate receptor associated 2)
- iws1 (interacts with SUPT6H, CTD assembly factor 1)
- mcm3ap (minichromosome maintenance complex component 3 associated protein)
- ncbp2 (nuclear cap binding protein subunit 2)
- nup107 (nucleoporin 107)
- nup133 (nucleoporin 133)
- nup153 (nucleoporin 153)
- nup188 (nucleoporin 188)
- nup214 (nucleoporin 214)
- nup85 (nucleoporin 85)
- nup88 (nucleoporin 88)
- nup93 (nucleoporin 93)
- nup98 (nucleoporin 98 and 96 precursor)
- nutf2 (nuclear transport factor 2)
- nxf1a (nuclear RNA export factor 1a)
- nxf1b (nuclear RNA export factor 1b)
- nxt2 (nuclear transport factor 2-like export factor 2)
- pcid2 (PCI domain containing 2)
- poldip3 (polymerase (DNA-directed), delta interacting protein 3)
- pom121 (POM121 transmembrane nucleoporin)
- rae1 (ribonucleic acid export 1)
- ran (RAN, member RAS oncogene family)
- si:dkey-17o15.2 (si:dkey-17o15.2)
- sidt2 (SID1 transmembrane family, member 2)
- slbp (stem-loop histone mRNA binding protein)
- snupn (snurportin 1)
- thoc1 (THO complex 1)
- thoc2 (THO complex 2)
- thoc5 (THO complex 5)
- thoc6 (THO complex 6)
- thoc7 (THO complex 7)
- tomm20b (translocase of outer mitochondrial membrane 20b)
- tpra (translocated promoter region a, nuclear basket protein)
- tprb (translocated promoter region b, nuclear basket protein)
- xpot (exportin, tRNA (nuclear export receptor for tRNAs))
- zc3h11a (zinc finger CCCH-type containing 11A)

GO term: establishment of RNA localization
The directed movement of RNA to a specific location.
Identifier: GO:0051236
Synonyms: establishment of RNA localisation; RNA positioning; RNA recruitment
Parent terms: is a establishment of localization; part of RNA localization
Child terms with annotated genes: RNA transport (43)
